Organism: Homo sapiens
Source: miEAA, MNDR precursor

microRNAs (54):
- hsa-mir-204
- hsa-mir-181d
- hsa-mir-18a
- hsa-mir-28
- hsa-mir-17
- hsa-mir-21
- hsa-mir-218-1
- hsa-mir-96
- hsa-mir-150
- hsa-mir-99a
- hsa-mir-23b
- hsa-mir-20a
- hsa-mir-152
- hsa-mir-106b
- hsa-mir-373
- hsa-mir-22
- hsa-mir-19b-1
- hsa-mir-16-1
- hsa-mir-140
- hsa-let-7a-1
- hsa-mir-27b
- hsa-mir-195
- hsa-mir-26b
- hsa-mir-15b
- hsa-mir-130a
- hsa-mir-106a
- hsa-mir-99b
- hsa-mir-19a
- hsa-mir-143
- hsa-mir-125a
- hsa-mir-125b-1
- hsa-mir-199a-1
- hsa-mir-26a-1
- hsa-mir-92a-2
- hsa-mir-92a-1
- hsa-mir-196b
- hsa-mir-15a
- hsa-mir-155
- hsa-mir-10a
- hsa-mir-146a
- hsa-mir-133b
- hsa-mir-199b
- hsa-let-7c
- hsa-mir-132
- hsa-mir-1-1
- hsa-mir-429
- hsa-mir-200a
- hsa-let-7e
- hsa-mir-16-2
- hsa-mir-19b-2
- hsa-mir-203a
- hsa-mir-126
- hsa-mir-145
- hsa-mir-200b

microRNA set: Leukemia chronic myeloid
